GO0060913 cardiac cell fate determination
Mus musculus, miEAA, miRWalk GO mature

microRNAs (1):
mmu-miR-470-5p
